Organism: Homo sapiens
Source: DISEASES (Jensen lab), knowledge channel; confidence from 1 to 5

Genes annotated directly (3):
- TAP1 (transporter 1, ATP binding cassette subfamily B member): confidence 5, MedlinePlus
- TAPBP (TAP binding protein): confidence 5, MedlinePlus
- TAP2 (transporter 2, ATP binding cassette subfamily B member): confidence 5, MedlinePlus

Term: MHC class I deficiency
A severe combined immunodeficiency that is characterized by recurrent bacterial, viral, and fungal infections, especially of the lung, and sterile necrotizing granulomas of the skin, develops_from deficiency or decreased surface expression of MHC Class I, has material basis in autosomal recessive inheritance of mutation affecting MHC Class I production or expression and frequently involves TAP1 and TAP2 subunits, and is typically asymptomatic in infancy.
Identifier: DOID:0060009
Synonyms: Bare Lymphocyte Syndrome, Type 1; Bare Lymphocyte Syndrome, Type I; BLSI; BLS, Type I; HLA class I deficiency
Parent terms: is a severe combined immunodeficiency
